hypertrichotic osteochondrodysplasia Cantu type
Rattus norvegicus, Rat Genome Database disease ontology annotations

An osteochondrodysplasia that is characterized by congenital hypertrichosis, neonatal macrosomia, and cardiomegaly.

Identifier: DOID:0060569
Synonyms: Cantu syndrome; hypertrichosis-osteochondrodysplasia-cardiomegaly syndrome; hypertrichotic osteochondrodysplasia
Parent terms: is a osteochondrodysplasia; is a hypertrichosis; is a Cardiomegaly
Evidence codes: ISO sequence orthology; ISS sequence or structural similarity

Genes annotated directly (2):
- Abcc9 (ATP binding cassette subfamily C member 9): ISO from OMIM; ISO from ClinVar PMID:16199547; ISO from CTD PMID:22610116; 1 more
- Kcnj8 (potassium inwardly-rectifying channel, subfamily J, member 8): ISO from CTD PMID:28842488; ISS from MouseDO
